# Paricalcitol

Organism: Homo sapiens
Source: DSigDB
Evidence: approved drug, PubChem bioassay activity

Targets (2):
- ESR1 (estrogen receptor 1): Ratio Potency (uM) 18.2807 uM; Potency 23.9145 uM; Potency 29.8493 uM; ER Potency (uM) 31.0171 uM
- VDR (vitamin D receptor)
